KRTAP8-1 (Homo sapiens): relations recorded in curated interaction databases

KRTAP8-1 interacts with A2M (IntAct) [PMID 32814053]; AANAT (IntAct/BioGRID) [PMID 32296183]; AGXT (IntAct/BioGRID) [PMID 32296183]; AOC1 (IntAct/BioGRID) [PMID 32296183]; APBB2 (IntAct) [PMID 32814053]; ARID5A (IntAct/BioGRID) [PMID 32296183]; ATG9A (IntAct/BioGRID) [PMID 32296183]; ATN1 (IntAct) [PMID 32814053]; ATXN1 (IntAct) [PMID 32814053]; ATXN1L (IntAct/BioGRID) [PMID 32296183]; BANP (IntAct/BioGRID) [PMID 32296183]; BCAS2 (IntAct/BioGRID) [PMID 32296183]; BHLHE40 (IntAct/BioGRID) [PMID 32296183]; C11orf16 (BioGRID) [PMID 32296183]; C1orf94 (IntAct/BioGRID) [PMID 32296183]; CAMK2A (IntAct/BioGRID) [PMID 32296183]; CCDC17 (IntAct/BioGRID) [PMID 32296183]; CCNK (IntAct/BioGRID) [PMID 32296183]; CDA (IntAct/BioGRID) [PMID 32296183]; CERCAM (IntAct/BioGRID) [PMID 32296183]; CHAT (IntAct) [PMID 32814053]; CIMIP1 (IntAct/BioGRID) [PMID 32296183]; CREB5 (IntAct/BioGRID) [PMID 32296183]; CRYAA (IntAct) [PMID 32814053]; CRYAB (IntAct/BioGRID) [PMID 25416956].
KRTAP8-1 interacts with CYSRT1 (IntAct/BioGRID) [PMID 32296183]; DAB1 (IntAct/BioGRID) [PMID 25416956]; DAZAP2 (IntAct/BioGRID) [PMID 25416956, 32296183]; DMRTB1 (IntAct/BioGRID) [PMID 32296183]; DNM2 (IntAct) [PMID 32814053]; DTX2 (IntAct/BioGRID) [PMID 32296183]; FAAP20 (IntAct/BioGRID) [PMID 32296183]; FAM168A (IntAct/BioGRID) [PMID 32296183]; FAM83A (IntAct/BioGRID) [PMID 32296183]; FGFR3 (IntAct) [PMID 32814053]; FOXD2 (IntAct/BioGRID) [PMID 32296183]; FOXP3 (IntAct/BioGRID) [PMID 32296183]; GATA2 (IntAct/BioGRID) [PMID 32296183]; GCM2 (IntAct/BioGRID) [PMID 32296183]; GDAP1 (IntAct) [PMID 32814053]; GLIS2 (IntAct/BioGRID) [PMID 32296183]; GRN (IntAct) [PMID 32814053]; HEY2 (IntAct/BioGRID) [PMID 32296183]; HOXC8 (IntAct/BioGRID) [PMID 32296183]; HSPB1 (IntAct) [PMID 32814053]; HTT (IntAct) [PMID 32814053]; HYPK (BioGRID) [PMID 32296183]; KIF1B (IntAct) [PMID 32814053]; KLK6 (IntAct) [PMID 32814053]; KRTAP12-4 (IntAct/BioGRID) [PMID 32296183].
KRTAP8-1 interacts with KRTAP19-5 (IntAct/BioGRID) [PMID 32296183]; KRTAP26-1 (IntAct/BioGRID) [PMID 32296183]; MECP2 (IntAct) [PMID 32814053]; MFSD13A (IntAct/BioGRID) [PMID 32296183]; MKRN3 (IntAct/BioGRID) [PMID 32296183]; MYOZ3 (IntAct/BioGRID) [PMID 32296183]; NEFL (IntAct) [PMID 32814053]; NKX2-5 (IntAct/BioGRID) [PMID 32296183]; NOXA1 (IntAct/BioGRID) [PMID 32296183]; P4HA3 (IntAct/BioGRID) [PMID 32296183]; PAX3 (IntAct/BioGRID) [PMID 32296183]; PEX26 (IntAct) [PMID 32814053]; PITX1 (IntAct/BioGRID) [PMID 32296183]; PLSCR4 (IntAct/BioGRID) [PMID 32296183]; POGZ (IntAct/BioGRID) [PMID 32296183]; POU6F2 (IntAct/BioGRID) [PMID 32296183]; PROP1 (IntAct/BioGRID) [PMID 32296183]; PRR13 (IntAct/BioGRID) [PMID 32296183]; PRR35 (IntAct/BioGRID) [PMID 32296183]; PSMA3 (IntAct/BioGRID) [PMID 25416956]; RAMAC (IntAct/BioGRID) [PMID 32296183]; RBPMS (IntAct/BioGRID) [PMID 25416956]; RBPMS2 (IntAct/BioGRID) [PMID 32296183]; RNF11 (IntAct) [PMID 32814053]; RNF38 (IntAct/BioGRID) [PMID 32296183].
KRTAP8-1 interacts with RUSC1 (IntAct/BioGRID) [PMID 32296183]; SAXO4 (IntAct/BioGRID) [PMID 32296183]; SMN1 (IntAct) [PMID 32814053]; SMN2 (IntAct) [PMID 32814053]; SMR3A (IntAct/BioGRID) [PMID 32296183]; SMUG1 (IntAct/BioGRID) [PMID 32296183]; SNRPC (IntAct/BioGRID) [PMID 32296183]; TBX18 (IntAct/BioGRID) [PMID 32296183]; TEKT3 (IntAct/BioGRID) [PMID 32296183]; TIAL1 (IntAct/BioGRID) [PMID 32296183]; TLE5 (IntAct/BioGRID) [PMID 32296183]; TLX3 (IntAct/BioGRID) [PMID 32296183]; TMSB4X (IntAct/BioGRID) [PMID 32296183]; TNIP1 (IntAct/BioGRID) [PMID 32296183]; TNPO2 (IntAct/BioGRID) [PMID 32296183]; TSPYL6 (IntAct/BioGRID) [PMID 32296183]; UBQLN1 (IntAct) [PMID 32814053]; VENTX (IntAct/BioGRID) [PMID 32296183]; VEZF1 (IntAct/BioGRID) [PMID 32296183]; WFS1 (IntAct) [PMID 32814053]; YTHDF1 (IntAct/BioGRID) [PMID 32296183]; ZBTB32 (IntAct/BioGRID) [PMID 32296183]; ZC3H10 (IntAct/BioGRID) [PMID 32296183]; ZIC1 (IntAct/BioGRID) [PMID 32296183]; ZNF34 (BioGRID) [PMID 32296183].